negative regulation of endoplasmic reticulum stress-induced neuron intrinsic apoptotic signaling pathway
Homo sapiens, Gene Ontology annotations

Any process that stops, prevents or reduces the frequency, rate or extent of an endoplasmic reticulum stress-induced neuron intrinsic apoptotic signaling pathway.

Identifier: GO:1903382
Synonyms: down regulation of endoplasmic reticulum stress-induced neuron intrinsic apoptotic signaling pathway; down regulation of ER stress-induced neuron intrinsic apoptotic signaling pathway; down regulation of neuron intrinsic apoptotic signaling pathway in response to endoplasmic reticulum stress; down-regulation of endoplasmic reticulum stress-induced neuron intrinsic apoptotic signaling pathway; down-regulation of ER stress-induced neuron intrinsic apoptotic signaling pathway; down-regulation of neuron intrinsic apoptotic signaling pathway in response to endoplasmic reticulum stress
Parent terms: is a negative regulation of neuron apoptotic process; is a negative regulation of endoplasmic reticulum stress-induced intrinsic apoptotic signaling pathway; is a regulation of endoplasmic reticulum stress-induced neuron intrinsic apoptotic signaling pathway
Regulates: negatively regulates neuron intrinsic apoptotic signaling pathway in response to endoplasmic reticulum stress
Aspect: biological process
Evidence codes: IEA electronic annotation

Genes annotated directly (2):
- HYOU1 (hypoxia up-regulated 1): involved in, IEA
- PRKN (parkin RBR E3 ubiquitin protein ligase): involved in, IEA
